# autosomal recessive nonsyndromic deafness 119

Organism: Drosophila melanogaster
Source: Alliance of Genome Resources disease annotations
Evidence codes: IEA electronic annotation

An autosomal recessive nonsyndromic deafness characterized by mild to profound sensorineural hearing loss that has material basis in compound heterozygous mutation in the AFG2B gene on chromosome 15q21.

Associated genes (1):
- CG12010 (uncharacterized protein): implicated via orthology, IEA based on AFG2B (Hsa)

Identifier: DOID:0070673
Synonyms: autosomal recessive deafness 119; DFNB119; HEARING LOSS, AUTOSOMAL RECESSIVE 119
Parent terms: is a autosomal recessive nonsyndromic deafness
